Disease: Schwartz-Jampel syndrome 1
Species: Xenopus tropicalis
Database: Alliance of Genome Resources disease annotations
Description: A syndrome characterized by neuromyotonia and chondrodysplasia that has material basis in hypomorphic mutations in the HSPG2 gene on chromosome 1p36.
Identifier: DOID:0090005
Synonyms: Aberfeld syndrome; Burton skeletal dysplasia; Burton syndrome; Catel-Hempel syndrome; Catel-Hempel type dysostosis enchondralis metaepiphysaria; Kniest-like dysplasia with pursed lips and ectopia lentis
Parent terms: is a autosomal recessive disease; is a syndrome; is a osteochondrodysplasia; is a Ectopia Lentis; is a Microstomia
Evidence codes: IEA electronic annotation

Associated genes (1):
- hspg2 (heparan sulfate proteoglycan 2): implicated via orthology, IEA based on HSPG2 (Hsa), Hspg2 (Mmu)
